positive regulation of nitrogen utilization
Aspergillus nidulans FGSC A4, Gene Ontology annotations

Any process that activates or increases the frequency, rate or extent of nitrogen utilization.

Identifier: GO:0045848
Synonyms: up regulation of nitrogen utilization; up-regulation of nitrogen utilization; upregulation of nitrogen utilization
Parent terms: is a regulation of nitrogen utilization; is a positive regulation of response to nutrient levels
Regulates: positively regulates nitrogen utilization
Aspect: biological process
Evidence codes: IMP mutant phenotype

Genes annotated directly (1):
- ANIA_02944 (nitrogen regulatory coactivator tamA): acts upstream of or within, IMP PMID:24750216
